Disease: epilepsy, idiopathic generalized, susceptibility to, 13
Species: Homo sapiens
Database: GenCC gene-disease validity submissions
Identifier: MONDO:0012627

Genes (1):
- GABRA1 (gamma-aminobutyric acid type A receptor subunit alpha1): strong (autosomal dominant, G2P) PMID:11992121
